Bacteroides fragilis infection in conditions classified elsewhere and of unspecified site
Homo sapiens, DisGeNET, all sources

UMLS: C1456246
Class: Disease or Syndrome

Score below 0.1, mostly text-mined (43):
PITX1 TLR2 TLR4 IL10 FUT2 GLUL TNF CEBPB ERCC8 CCR6 CSH1 CSH2 CTLA4 CTNNB1 ENO1 GCG GLB1 CXCL2 HCK CFH HSPA9 IL1B IL1RN IL4 IL6
CXCL8 IL13 CXCL10 LCN2 NFKB1 GNE OTC PER1 PRTN3 TLR1 PER2 CD274 DPP7 NOD2 POLDIP3 MIR146A MIR155 H3P36
